Organism: Homo sapiens
Source: Enrichr library Rummagene signatures
Set type: gene sets mined from supplementary tables of open-access papers
Resource: https://rummagene.com/

Labelled up (107):
- ACSL3 (acyl-CoA synthetase long chain family member 3)
- ADAM10 (ADAM metallopeptidase domain 10)
- AK3 (adenylate kinase 3)
- ANGEL2 (angel homolog 2)
- APPL2 (adaptor protein, phosphotyrosine interacting with PH domain and leucine zipper 2)
- ASRGL1 (asparaginase and isoaspartyl peptidase 1)
- ATRX (ATRX chromatin remodeler)
- B2M (beta-2-microglobulin)
- BBOX1 (gamma-butyrobetaine hydroxylase 1)
- BOLA1 (bolA family member 1)
- C1GALT1C1 (C1GALT1 specific chaperone 1)
- CCAR1 (cell division cycle and apoptosis regulator 1)
- CCDC191 (coiled-coil domain containing 191)
- CD302 (CD302 molecule)
- CDH23 (cadherin related 23)
- CDH26 (cadherin 26)
- CETN3 (centrin 3)
- CMIP (c-Maf inducing protein)
- COPB2 (coat protein complex I subunit beta 2)
- CPOX (coproporphyrinogen oxidase)
- CTBP1 (C-terminal binding protein 1)
- DEK (DEK proto-oncogene)
- DLGAP5 (DLG associated protein 5)
- DNM1L (dynamin 1L)
- DNMT3A (DNA methyltransferase 3 alpha)
- DTNB (dystrobrevin beta)
- ELF2 (E74 like ETS transcription factor 2)
- ELOVL5 (ELOVL fatty acid elongase 5)
- ETFA (electron transfer flavoprotein subunit alpha)
- EZR (ezrin)
- FBXO11 (F-box protein 11)
- FLII (FLII actin remodeling protein)
- FMR1 (fragile X messenger ribonucleoprotein 1)
- FPGT (fucose-1-phosphate guanylyltransferase)
- GGTA1 (glycoprotein alpha-galactosyltransferase 1 (inactive))
- GNAT2 (G protein subunit alpha transducin 2)
- GNPDA2 (glucosamine-6-phosphate deaminase 2)
- GNPTAB (N-acetylglucosamine-1-phosphate transferase subunits alpha and beta)
- GRIP1 (glutamate receptor interacting protein 1)
- GSN (gelsolin)
- GSR (glutathione-disulfide reductase)
- GTF2A1L (general transcription factor IIA subunit 1 like)
- HMGN1 (high mobility group nucleosome binding domain 1)
- HSP90B1 (heat shock protein 90 beta family member 1)
- HSP90B2P (heat shock protein 90 beta family member 2, pseudogene)
- HTATIP2 (HIV-1 Tat interactive protein 2)
- IBTK (inhibitor of Bruton tyrosine kinase)
- IGFBP7 (insulin like growth factor binding protein 7)
- INA (internexin neuronal intermediate filament protein alpha)
- IPO7 (importin 7)
- IRF2BP2 (interferon regulatory factor 2 binding protein 2)
- ITM2B (integral membrane protein 2B)
- KCTD8 (potassium channel tetramerization domain containing 8)
- KDELR3 (KDEL endoplasmic reticulum protein retention receptor 3)
- KGD4 (alpha-ketoglutarate dehydrogenase subunit 4)
- KRT222 (keratin 222)
- LOXL3 (lysyl oxidase like 3)
- MASP2 (MBL associated serine protease 2)
- MCFD2 (multiple coagulation factor deficiency 2, ER cargo receptor complex subunit)
- METTL5 (methyltransferase 5, N6-adenosine)
- MPC1 (mitochondrial pyruvate carrier 1)
- MTAP (methylthioadenosine phosphorylase)
- MYADM (myeloid associated differentiation marker)
- MYH9 (myosin heavy chain 9)
- NDFIP2 (Nedd4 family interacting protein 2)
- NPC1 (NPC intracellular cholesterol transporter 1)
- PDCD4 (programmed cell death 4)
- PGRMC2 (progesterone receptor membrane component 2)
- PIK3C2A (phosphatidylinositol-4-phosphate 3-kinase catalytic subunit type 2 alpha)
- PKP2 (plakophilin 2)
- PNRC2 (proline rich nuclear receptor coactivator 2)
- PPIC (peptidylprolyl isomerase C)
- PRRC1 (proline rich coiled-coil 1)
- QRSL1 (glutaminyl-tRNA amidotransferase subunit QRSL1)
- RELL1 (RELT like 1)
- REST (RE1 silencing transcription factor)
- RFC4 (replication factor C subunit 4)
- RHOBTB3 (Rho related BTB domain containing 3)
- RIMKLB (ribosomal modification protein rimK like family member B)
- RNF17 (ring finger protein 17)
- ROBO3 (roundabout guidance receptor 3)
- SLC20A1 (solute carrier family 20 member 1)
- SLC24A5 (solute carrier family 24 member 5)
- SLC39A8 (solute carrier family 39 member 8)
- SLC71A1 (solute carrier family 71 member 1)
- SLF1 (SMC5/6 complex localization factor 1)
- SLMAP (sarcolemma associated protein)
- SMAD9 (SMAD family member 9)
- SNX18 (sorting nexin 18)
- SOWAHB (sosondowah ankyrin repeat domain family member B)
- SPIC (Spi-C transcription factor)
- ST3GAL6 (ST3 beta-galactoside alpha-2,3-sialyltransferase 6)
- STK3 (serine/threonine kinase 3)
- STXBP1 (syntaxin binding protein 1)
- SUV39H2 (SUV39H2 histone lysine methyltransferase)
- TASOR (transcription activation suppressor)
- TBX3 (T-box transcription factor 3)
- TEX9 (testis expressed 9)
- THUMPD3 (THUMP domain 3 tRNA guanosine methyltransferase)
- TJP2 (tight junction protein 2)
- TMEM165 (transmembrane protein 165)
- TMEM41B (transmembrane protein 41B)
- TNFAIP8 (TNF alpha induced protein 8)
- TPP2 (tripeptidyl peptidase 2)
- VPS50 (VPS50 subunit of EARP/GARPII complex)
- VPS54 (VPS54 subunit of GARP complex)
- ZDHHC21 (zDHHC palmitoyltransferase 21)

Set: PMC4162962-12864 2014 6433 MOESM9 ESM.xls-Up-Regulated-Unnamed 1
Study: PMC4162962
